Relations of Homo sapiens PLEKHS1 in curated interaction databases, through Pathway Commons

PLEKHS1 interacts with CHAT (IntAct) [PMID 32814053]; DOT1L (BioGRID) [PMID 35850772]; ERN1 (IntAct) [PMID 32814053]; EZH2 (BioGRID) [PMID 36517590]; FGFR3 (IntAct) [PMID 32814053]; FKBP1A (IntAct) [PMID 32814053]; GRB2 (IntAct/BioGRID) [PMID 25814554]; GRIN2C (IntAct) [PMID 32814053]; GSN (IntAct) [PMID 32814053]; HSPA2 (IntAct) [PMID 32814053]; PBLD (IntAct/BioGRID) [PMID 28514442, 33961781]; PDCD10 (IntAct/BioGRID) [PMID 32296183]; PIK3R3 (IntAct/BioGRID) [PMID 25814554]; TCP11L1 (IntAct/BioGRID) [PMID 32296183]; UBQLN1 (IntAct) [PMID 32814053].